# dieldrin CTD 00005808

Organism: Homo sapiens
Source: Enrichr library DSigDB
Set type: genes related to a drug: targets, kinase assay hits, perturbation signatures and literature links
Resource: http://tanlab.ucdenver.edu/DSigDB/DSigDBv1.0/

Genes (45):
ABCB1, ABCC2, ABCG2, ACVR1C, ACVRL1, AHR, ALK, AR, BCL2, CASP3, CYP19A1, CYP26A1, CYP2B6, CYP3A4, ERBB3, ESR1, ESR2, GABRA1, GABRA2, GABRB2, GABRG2, GABRR1, GJA1, HSPB1, JUN,
KCNH2, KIT, MAP2K1, MAP2K2, MAPK1, MAPK3, NFE2L2, NR1H4, NR1I2, NR3C1, PDGFRA, PDGFRB, PRKCD, RAF1, RARB, RARG, SLC10A1, SLC22A1, TSHR, VEGFA
